Organism: Gallus gallus
Source: Gene Ontology annotations
Aspect: biological process
Evidence codes: IBA biological aspect of ancestor; IEA electronic annotation

Genes annotated directly (2):
- NPY (neuropeptide Y): involved in, IBA
- PYY (pancreatic polypeptide): involved in, IBA

Genes annotated directly: involved in, IEA (5):
HCRT HCRTR2 HTR2C PMCH STRA6

Further genes annotated to more specific terms (12):
- EN1 (engrailed homeobox 1)
- AGRP (agouti related neuropeptide)
- LOC100859819 (cocaine- and amphetamine-regulated transcript protein-like)
- PCK1 (phosphoenolpyruvate carboxykinase 1)
- TMEM63B (transmembrane protein 63B)
- BSX (brain specific homeobox)
- GDF15 (growth differentiation factor 15)
- CARTPT (CART prepropeptide)
- STAT3 (signal transducer and activator of transcription 3)
- ADCYAP1 (adenylate cyclase activating polypeptide 1)
- CNTN2 (contactin 2)
- GHSR (growth hormone secretagogue receptor)

GO term: feeding behavior
Behavior associated with the intake of food.
Identifier: GO:0007631
Synonyms: behavioral response to food; behavioural response to food; feeding behaviour
Parent terms: is a behavior
Child terms with annotated genes: adult feeding behavior (5); eating behavior (5); drinking behavior (3)
